# Glucagon signaling in metabolic regulation

Organism: Homo sapiens
Source: Harmonizome dataset Reactome Pathways 2024
Set type: pathway
Association: protein-pathway associations from curated pathways
Measurement: association by literature curation

Genes (33):
- GNG3 (G protein subunit gamma 3)
- ADCY5 (adenylate cyclase 5)
- GNG5 (G protein subunit gamma 5)
- GNG8 (G protein subunit gamma 8)
- PRKAR2B (protein kinase cAMP-dependent type II regulatory subunit beta)
- GNG7 (G protein subunit gamma 7)
- GNB4 (G protein subunit beta 4)
- ADCY2 (adenylate cyclase 2)
- GNG4 (G protein subunit gamma 4)
- ADCY4 (adenylate cyclase 4)
- PRKAR1A (protein kinase cAMP-dependent type I regulatory subunit alpha)
- GNB1 (G protein subunit beta 1)
- ADCY6 (adenylate cyclase 6)
- GNG11 (G protein subunit gamma 11)
- ADCY9 (adenylate cyclase 9)
- PRKACG (protein kinase cAMP-activated catalytic subunit gamma)
- ADCY7 (adenylate cyclase 7)
- PRKAR2A (protein kinase cAMP-dependent type II regulatory subunit alpha)
- GNAS (GNAS complex locus)
- ADCY3 (adenylate cyclase 3)
- GNB2 (G protein subunit beta 2)
- GNG12 (G protein subunit gamma 12)
- ADCY8 (adenylate cyclase 8)
- ADCY1 (adenylate cyclase 1)
- GNG13 (G protein subunit gamma 13)
- PRKACB (protein kinase cAMP-activated catalytic subunit beta)
- GCGR (glucagon receptor)
- PRKAR1B (protein kinase cAMP-dependent type I regulatory subunit beta)
- GCG (glucagon)
- PRKACA (protein kinase cAMP-activated catalytic subunit alpha)
- GNG10 (G protein subunit gamma 10)
- GNB3 (G protein subunit beta 3)
- GNG2 (G protein subunit gamma 2)

Link: https://reactome.org/PathwayBrowser/#/R-HSA-163359
